# regulation of inflammatory response

Organism: Homo sapiens
Source: Harmonizome dataset GO Biological Process Annotations 2023
Set type: biological process
Association: gene-biological process associations from curated gene annotations
Measurement: association by literature curation

Any process that modulates the frequency, rate or extent of the inflammatory response, the immediate defensive reaction (by vertebrate tissue) to infection or injury caused by chemical or physical agents. (Gene Ontology, GO_0050727)

Genes (241):
SEMA7A, TLR3, CD200, CD47, CDH5, GGT2P, NLRP5, NAPEPLD, BIRC2, XIAP, HCK, LETMD1, PRKCD, TLR2, MYO1C, PSMA6, NLRP2, SHPK, IL12B, DAGLB, GATA3, ENPP3, MMP3, ACE2, NR1D1,
TRADD, DAGLA, EXTL3, LRFN5, PYDC2, CEBPA, FFAR4, NOD2, NLRC4, DHX9, MGST2, GPRC5B, WNT5A, TNFAIP6, ALOX5, NLRP8, ISL1, NLRC3, PPARG, METRNL, TLR9, SIRPA, LRRC19, SNCA, IL1B,
ADAMTS12, NLRP12, FFAR2, SLC39A8, GHRL, APOE, GPR31, NINJ1, FEM1A, LGALS2, S100A12, VAMP2, NLRP6, GPR4, TIPE2, DEFB114, GGT3P, MMP9, ACOD1, CCN4, ARNT, NLRP9, IL1R1, AGER, FOXP1,
APP, AGTR1, CARD16, MYD88, SETD4, IL20, IL16, TYRO3, NAIP, SBNO2, DNASE1, CYLD, ETS1, PDE2A, TNFRSF1A, AOAH, BIRC3, AREL1, JAK2, ANXA1, TNFAIP3, ELF4, CD200R1, TRIM65, MDK,
PLA2G7, TLR7, PPARD, RORA, NLRP1, ADIPOQ, CASP1, TNIP1, NLRP7, CAMK2N1, MMP8, NR1H3, PROC, IL15, S100A8, TRIM45, AKNA, CX3CL1, GPSM3, IL21, MGLL, SETD6, NR1H4, IL37, AHR,
MMP26, ABCC1, DDT, IL36R, NLRP13, IL22, TLR4, FNDC4, IFI35, PTPN2, CMA1, NLRP14, SPHK1, NLRP3, RELA, CCR2, GHSR, PIK3AP1, TMSB4X, CASP4, ALOX15, STAT3, FXR1, IL2, XCL1,
SMPDL3B, USP18, FBXL2, GRN, IL18, GPS2, REG3A, MACIR, GBA1, GSDMD, BCL6, IL22RA1, CCL5, TNFSF4, MVK, PTGER4, LACC1, CELF1, RB1, SELENOS, DNASE1L3, SNX6, BRD4, CCL1, AHSG,
PTGES, RIPK1, SPATA2, GPER1, CCN3, NFKBIZ, PTGIS, LCP1, AGT, MEFV, MAPK7, IL6, LILRP2, IL10, OSM, NR1D2, GGT1, PPARA, TNC, NLRP10, SERPINE1, UFL1, OTULIN, TNF, MAPK13,
S100A9, NLRP11, VAMP3, IL4, BST1, LGALS1, ZP3, FPR2, PDCD4, IL23A, IL13, TNFRSF1B, HYAL2, SHARPIN, LPCAT3, TSLP, KLF4, ELANE, NLRP4, PTGS2, IRGM, IL33, SAA1, MFHAS1, CCL3,
C1QTNF3, IL17RA, NFKBIA, SELE, TEK, IFNG, NKG7, IL10RA, APOA1, PARK7, VPS35, IGF2BP1, PYCARD, PLA2G2A, CXCL17, AIM2

Link: http://amigo.geneontology.org/amigo/term/GO_0050727
